# TIGD5 (tigger transposable element derived 5)

Organism: Homo sapiens
Source: ChEA3 tissue library, muscle
Content: genes co-expressed with the factor in samples of this tissue

Co-expressed genes (300):
LRRC14, NR2F6, PPP1R37, IRF2BP1, C8orf82, INTS5, TPRN, E4F1, KIAA2013, TMEM129, FZR1, ANTKMT, MBD3, PIAS4, TBL3, PKN1, SCAP, TPGS1, ABHD17A, VPS18, PTDSS2, SCRIB, MED16, UPF1, AXIN1,
KLHL22, ZNF282, MIGA2, TMEM259, ZNF319, PIGQ, SBF1, DHX30, PPP1R26, POLRMT, FBXL15, BRAT1, LRP3, TP53I13, HPS6, JMJD4, BCAR1, NFKBIL1, ZNF787, ABHD8, TUBGCP2, ABCD1, RAB40C, AJM1, STK11,
GLI4, LRFN4, DGCR2, CTBP1, APBB1, LONP1, ZFPM1, ZNF687, FLYWCH2, ZFTRAF1, ZNF775, BTBD2, RPUSD1, ZNF444, TMEM250, TSSC4, PPP2R1A, EGLN2, CLCN7, ZBTB22, B3GALT6, ZNF446, TAOK2, LEMD2, SLC33A2,
HACL2, XAB2, PPP6R1, AP3D1, GRAMD4, NTN3, HYAL2, CDC34, WRNIP1, MAP1S, CTDP1, SCYL1, TAB1, PEX6, ZNF771, NELFB, ARRDC1, TELO2, COQ8B, FKRP, SLC66A1, TPRA1, TAF6L, TYSND1, SSBP4,
LRRC24, CTB-50L17.10, ZNF219, SAMD1, SLC66A2, FAAP100, AP5B1, RP11-80H5.5, ZBTB42, INTS15, INTS1, SCAND1, GNA11, SCAF1, TIMM29, SELENOO, TMEM115, INPP5E, RFNG, RHBDD3, RBM42, PAOX, ZNF598, P4HTM, CAPN15,
FAM3A, HSPBP1, ATAD3A, EHMT2, SIX5, RBM10, PEX16, SAC3D1, USP20, BAG6, WDR18, PPAN-P2RY11, GMEB2, ADCK5, TMUB1, ZNF48, TRABD, AARS2, NT5C, ZC3H3, CENPB, MEGF8, AMDHD2, METRN, NAPRT,
MGRN1, SLC39A3, KLHL25, HGH1, BSG, NME3, TSC22D4, SLC27A4, GIT1, OGFOD3, USP5, TRMT2A, PEX10, HIRA, MUS81, RHOT2, DGKQ, B4GAT1, PEX14, STRN4, DHRS13, ACAP3, ALG12, ZNF574, TSEN54,
ZNHIT2, WDR13, KDM4B, GTF3C1, EVI5L, PHRF1, CPLANE2, TRIM28, PUF60, CBARP, LAMB2, ENTPD6, EDC4, OBSL1, DDX49, ZNF512B, CASKIN2, IL17RC, FAM234A, ZNF324, MAD1L1, PWWP2B, CCDC102A, TSR3, APC2,
FKBP8, ST6GALNAC4, CHMP1A, DVL2, SLC26A11, CCDC85B, PSKH1, FIZ1, POR, PGAP6, MIIP, TRMT61A, IGFALS, GPAA1, TBC1D10B, TOR4A, MRPS26, ZNF74, REXO1, CSNK1G2, HDAC5, CCDC78, ZNF777, UBE2J2, TARBP2,
LLGL1, CIC, ATP13A1, RNF208, NUBP2, SPPL2B, POLG, MUL1, RPUSD2, TOLLIP, NOC2L, TMEM161A, PNMA8B, CCDC106, LYPLA2, COMTD1, UBE2O, UBALD1, GLTPD2, DOHH, ZSCAN18, MRPL28, CTU2, CTDSP1, MIB2,
HK1, WDR24, FPGS, ATG2A, CTU1, TMEM121, ZNF408, AGAP3, SMG5, RABEP2, ZNF764, PCNX3, SPATA2L, HAGHL, KRABD3, FBXL19, PGAP3, SOX12, RP5-1187M17.10, DDX28, AP2A1, DAPK3, MAP2K2, TBKBP1, CERK,
MEPCE, ABHD16B, SKIC2, VPS51, CIAO3, ZNF672, STARD3, C19orf25, ZNRF2P1, ZNF837, SNAP47, ZNF517, SLC26A1, ALKBH4, DPP7, MRM1, LZTS2, TMEM63B, TECPR1, ZBTB17, RP11-561C5.4, ZNF579, GIPC1, ABCA2, CPSF1
